GO term: myofibril assembly
Species: Gallus gallus
Database: Gene Ontology annotations
Description: Formation of myofibrils, the repeating units of striated muscle.
Identifier: GO:0030239
Parent terms: is a cellular component assembly involved in morphogenesis; is a actomyosin structure organization; is a supramolecular fiber organization; is a membraneless organelle assembly; part of striated muscle cell development
Child terms with annotated genes: skeletal myofibril assembly (10); sarcomere organization (30); sarcomerogenesis (2); cardiac myofibril assembly (10); striated muscle myosin thick filament assembly (4)
Aspect: biological process
Evidence codes: IBA biological aspect of ancestor; IEA electronic annotation; IMP mutant phenotype; ISS sequence or structural similarity

Genes annotated directly (5):
- BBS5 (Bardet-Biedl syndrome 5): involved in, IEA
- CAPN3 (calpain 3): involved in, ISS
- MYH11 (myosin, heavy chain 11, smooth muscle): involved in, IMP PMID:9147986
- MYL6 (myosin, light chain 6, alkali, smooth muscle and non-muscle): involved in, IMP PMID:9147986
- MYL9 (myosin, light chain 9, regulatory): involved in, IMP PMID:9147986; IBA

Genes annotated directly: involved in, IBA (8):
- FLII (FLII, actin remodeling protein)
- LMOD1 (leiomodin 1)
- LMOD2 (leiomodin 2)
- LMOD3 (leiomodin 3)
- NEURL2 (neuralized E3 ubiquitin protein ligase 2)
- PGM5 (phosphoglucomutase 5)
- TMOD1 (tropomodulin 1)
- TMOD2 (tropomodulin 2)

Further genes annotated to more specific terms (36):
A0A8V0Y055, A0A8V0YA44, A0A8V0ZUU8, ACTA1, ACTN1, ACTN2, ANKRD1, CASQ2, CFLAR, CSRP1, CSRP3, FHOD3, IGFN1, KRT24, KRT8, LOC107050773, MYBPC2, MYBPC3, MYBPHL, MYLK3, MYOM1, MYOM2, MYOM3, MYOZ1, MYOZ2,
MYPN, NEB, NEBL, NRAP, PDGFRB, PROX1, SIX5, TCAP, TNNT2, TNNT3, WDR1
